Pathway: mir219 in oligodendrocyte differentiation and myelination
Species: Rattus norvegicus
Database: Wikipathways, Enrichment Map gene sets
Identifier: WP2811

Genes (7):
- Elovl7 (ELOVL fatty acid elongase 7)
- Foxj3 (forkhead box J3)
- Hes5 (hes family bHLH transcription factor 5)
- Neurod1 (neuronal differentiation 1)
- Pdgfra (platelet derived growth factor receptor alpha)
- Sox6 (SRY-box transcription factor 6)
- Zbtb18 (zinc finger and BTB domain containing 18)
